Curated gene-disease associations, DisGeNET
Organism: Homo sapiens
Each line gives the genes, then the name.

THBD -> HEMOLYTIC UREMIC SYNDROME, ATYPICAL, SUSCEPTIBILITY TO, 6
PRF1 -> HEMOPHAGOCYTIC LYMPHOHISTIOCYTOSIS, FAMILIAL, 2
UNC13D -> HEMOPHAGOCYTIC LYMPHOHISTIOCYTOSIS, FAMILIAL, 3
STXBP2 -> HEMOPHAGOCYTIC LYMPHOHISTIOCYTOSIS, FAMILIAL, 5
COL4A1, COL4A2 -> HEMORRHAGE, INTRACEREBRAL, SUSCEPTIBILITY TO
JAM3 -> HEMORRHAGIC DESTRUCTION OF THE BRAIN, SUBEPENDYMAL CALCIFICATION, AND CATARACTS
CCBE1, FAT4 -> HENNEKAM LYMPHANGIECTASIA-LYMPHEDEMA SYNDROME 1
FAT4 -> HENNEKAM LYMPHANGIECTASIA-LYMPHEDEMA SYNDROME 2
ADAMTS3 -> HENNEKAM LYMPHANGIECTASIA-LYMPHEDEMA SYNDROME 3
LIPC -> HEPATIC LIPASE DEFICIENCY (disorder)
PTPRC -> HEPATITIS C VIRUS, SUSCEPTIBILITY TO
ACVRL1 -> HEREDITARY HEMORRHAGIC TELANGIECTASIA-RELATED PULMONARY ARTERIAL HYPERTENSION
TRPV4 -> HEREDITARY MOTOR AND SENSORY NEUROPATHY, TYPE IIC (disorder)
AP3D1 -> HERMANSKY-PUDLAK SYNDROME 10
AP3B1 -> HERMANSKY-PUDLAK SYNDROME 2
HPS3 -> HERMANSKY-PUDLAK SYNDROME 3
HPS4 -> HERMANSKY-PUDLAK SYNDROME 4
HPS5 -> HERMANSKY-PUDLAK SYNDROME 5
HPS6 -> HERMANSKY-PUDLAK SYNDROME 6
DTNBP1 -> HERMANSKY-PUDLAK SYNDROME 7
BLOC1S3 -> HERMANSKY-PUDLAK SYNDROME 8
BLOC1S6 -> HERMANSKY-PUDLAK SYNDROME 9
TLR3 -> HERPES SIMPLEX ENCEPHALITIS, SUSCEPTIBILITY TO, 2
ZIC3 -> HETEROTAXY, VISCERAL, 1, X-LINKED
CFC1 -> HETEROTAXY, VISCERAL, 2, AUTOSOMAL
ACVR2B -> HETEROTAXY, VISCERAL, 4, AUTOSOMAL
CFAP53 -> HETEROTAXY, VISCERAL, 6, AUTOSOMAL
MMP21 -> HETEROTAXY, VISCERAL, 7, AUTOSOMAL
PKD1L1 -> HETEROTAXY, VISCERAL, 8, AUTOSOMAL
SLC25A15 -> HHH syndrome
LIPC -> HIGH DENSITY LIPOPROTEIN CHOLESTEROL LEVEL QUANTITATIVE TRAIT LOCUS 12
SCARB1 -> HIGH DENSITY LIPOPROTEIN CHOLESTEROL LEVEL QUANTITATIVE TRAIT LOCUS 6
UFSP2 -> HIP DYSPLASIA, BEUKES TYPE
EDNRB -> HIRSCHSPRUNG DISEASE, SUSCEPTIBILITY TO, 2
GDNF -> HIRSCHSPRUNG DISEASE, SUSCEPTIBILITY TO, 3
EDN3 -> HIRSCHSPRUNG DISEASE, SUSCEPTIBILITY TO, 4
OPRM1, ADRB2 -> HIV Encephalopathy
ALB -> HIV Seropositivity
ADRB2, OPRM1 -> HIV-1-Associated Cognitive Motor Complex
LMNA, ZMPSTE24 -> HIV-Associated Lipodystrophy Syndrome
